uniporter activity
Bos taurus, Gene Ontology annotations

Catalysis of the transport of a single molecular species across a membrane; transport is independent of the movement of any other molecular species.

Identifier: GO:0015292
Synonyms: facilitated diffusion carrier; single-species transporter activity
Parent terms: is a secondary active transmembrane transporter activity
Child terms with annotated genes: hexose uniporter activity (1); membrane potential driven uniporter activity (4); dipeptide uniporter activity (1)
Aspect: molecular function
Evidence codes: IEA electronic annotation

Genes annotated directly (2):
- MCU (mitochondrial calcium uniporter): enables, IEA
- SLC16A12 (solute carrier family 16 member 12): enables, IEA

Further genes annotated to more specific terms (6):
MFSD1, SLC17A6, SLC17A7, SLC17A9, SLC2A4, UCP2
